absent eye pigmentation
Mus musculus, Mouse Genome Informatics, Mammalian Phenotype annotations of single-gene genotypes

absence of melanin (pigment) in the eye either due to absent melanocytes or failure of melanin synthesis

Identifier: MP:0008480
Synonyms: albino eye
Parent terms: is a abnormal eye pigmentation
Child terms with annotated genes: ocular albinism (5)

Genes whose perturbation gives this phenotype (9):
- Bloc1s1 (biogenesis of lysosomal organelles complex-1, subunit 1): Bloc1s1<tm1.1Wli>/Bloc1s1<tm1.1Wli> PMID:25183008
- Bloc1s2 (biogenesis of lysosomal organelles complex-1, subunit 2): Bloc1s2<tm1Wli>/Bloc1s2<tm1Wli> PMID:27719760
- Fuz (fuzzy planar cell polarity protein): Fuz<Gt(AN0439)Wtsi>/Fuz<Gt(AN0439)Wtsi> PMID:19877275
- Hps3 (HPS3, biogenesis of lysosomal organelles complex 2 subunit 1): Hps3<coa>/Hps3<coa> PMID:3408670
- Mitf (melanogenesis associated transcription factor): Mitf<mi-enu198>/Mitf<mi-enu198> PMID:10790403; Mitf<Mi>/Mitf<Mi-J>
- Oca2 (oculocutaneous albinism II): Oca2<p>/Oca2<p-80K>; Oca2<p>/Oca2<p-8FDFoD>; Oca2<p>/Oca2<p-116G>; 1 more
- rgsc1820: rgsc1820/rgsc1820
- Slc45a2 (solute carrier family 45, member 2): Slc45a2<Ltct>/Slc45a2<Ltct>
- Tyr (tyrosinase): Tyr<c-Btlr>/Tyr<c-Btlr>; Tyr<c-112K>/Tyr<c-112K> PMID:12215665; Tyr<c-p>/Tyr<c-p>; 14 more

Further genes annotated to more specific terms (2):
- Bloc1s6 (biogenesis of lysosomal organelles complex-1, subunit 6, pallidin)
- Slc24a5 (solute carrier family 24, member 5)
